# ornithine N5-monooxygenase activity

Organism: Schizosaccharomyces pombe
Source: Gene Ontology annotations
Aspect: molecular function
Evidence codes: IEA electronic annotation; ISS sequence or structural similarity

Catalysis of the reaction: L-ornithine + O2 + H+ = N5-hydroxy-L-ornithine + H2O.

Genes annotated directly (1):
- sib2 (ornithine N5 monooxygenase): enables, ISS; IEA

Identifier: GO:0031172
Synonyms: L-ornithine 5-monooxygenase activity
Parent terms: is a monooxygenase activity
